Organism: Homo sapiens
Source: miEAA, miRTarBase mature

microRNAs (30):
- hsa-miR-103a-3p
- hsa-miR-107
- hsa-miR-1301-3p
- hsa-miR-134-5p
- hsa-miR-154-3p
- hsa-miR-186-5p
- hsa-miR-197-3p
- hsa-miR-25-3p
- hsa-miR-28-5p
- hsa-miR-3118
- hsa-miR-32-5p
- hsa-miR-335-5p
- hsa-miR-363-3p
- hsa-miR-367-3p
- hsa-miR-3688-3p
- hsa-miR-4261
- hsa-miR-4694-3p
- hsa-miR-484
- hsa-miR-487a-3p
- hsa-miR-5047
- hsa-miR-578
- hsa-miR-6080
- hsa-miR-6773-3p
- hsa-miR-6879-3p
- hsa-miR-6881-3p
- hsa-miR-7156-3p
- hsa-miR-877-3p
- hsa-miR-92a-3p
- hsa-miR-92b-3p
- hsa-miR-943

microRNA set: TULP4
